follicle cell of tertiary follicle
Mus musculus, Alliance of Genome Resources curated wild-type expression

Identifier: EMAPA:30767
Parent terms: is a ovary follicle cell; part of ovary tertiary follicle
Child terms with annotated genes: cumulus of tertiary follicle (2)
Aspect: anatomical structure

Genes expressed here (19):
- Amfr (autocrine motility factor receptor): (TS28, RNA in situ) PMID:19539053
- Amh (anti-Mullerian hormone): (TS28, immunohistochemistry) PMID:23769843
- Arid3a (AT-rich interaction domain 3A): (TS28, RNA in situ)
- B4galt2 (UDP-Gal:betaGlcNAc beta 1,4- galactosyltransferase, polypeptide 2): (TS28, RNA in situ) PMID:19539053
- Bbs7 (Bardet-Biedl syndrome 7): (TS28, RNA in situ) PMID:19539053
- Camta1 (calmodulin binding transcription activator 1): (TS28, RNA in situ) PMID:19539053
- Casp3 (caspase 3): (TS28, immunohistochemistry) PMID:23769843
- Cpt1b (carnitine palmitoyltransferase 1b, muscle): (TS28, RT-PCR) PMID:20686180
- Elavl2 (ELAV like RNA binding protein 2): (TS28, RNA in situ) PMID:19539053
- Folr1 (folate receptor alpha): (TS28, immunohistochemistry) PMID:29034232
- Foxl2 (forkhead box L2): (TS28, RNA in situ) PMID:15059956
- Gata4 (GATA binding protein 4): (TS28, immunohistochemistry) PMID:15963769
- Kpna2 (karyopherin subunit alpha 2): (TS28, RNA in situ)
- Lrrc17 (leucine rich repeat containing 17): (TS28, RNA in situ) PMID:19539053
- Nr5a2 (nuclear receptor subfamily 5, group A, member 2): (TS28, RNA in situ) PMID:16003771
- Rab23 (RAB23, member RAS oncogene family): (TS28, RNA in situ) PMID:19539053
- Unc5c (unc-5 netrin receptor C): (TS28, RNA in situ) PMID:19539053
- Wt1 (WT1 transcription factor): (TS28, RNA in situ)
- Zfp69 (zinc finger protein 69): (TS28, RNA in situ) PMID:19539053

Further genes annotated to more specific terms (1):
Aspm
